response to vitamin K
Macaca mulatta, Gene Ontology annotations

Any process that results in a change in state or activity of a cell or an organism (in terms of movement, secretion, enzyme production, gene expression, etc.) as a result of a vitamin K stimulus.

Identifier: GO:0032571
Parent terms: is a response to vitamin; is a response to ketone
Child terms with annotated genes: cellular response to vitamin K (2)
Aspect: biological process
Evidence codes: IEA electronic annotation

Genes annotated directly (1):
- BGLAP (bone gamma-carboxyglutamate protein): involved in, IEA

Further genes annotated to more specific terms (2):
- GAS6 (growth arrest specific 6)
- POSTN (periostin)
